Organism: Homo sapiens
Source: Orphanet rare diseases and associated genes

Associated genes (1):
- LIPA (lipase A, lysosomal acid type): disease-causing germline mutation(s) (loss of function), PMID:22227072 PMID:26225414

Disease: Cholesteryl ester storage disease
A form of lysosomal acid lipase deficiency characterized by progressive cholesterol esters and triglyceride accumulation in tissues and organs typically presenting with hepatosplenomegaly, liver dysfunction and/or dyslipidemia.
Identifier: ORPHA:75234
Parent terms: is a Lysosomal acid lipase deficiency
